Gene set: GOBP_TROPHOBLAST_GIANT_CELL_DIFFERENTIATION
Species: Homo sapiens
Database: MSigDB 2026.2.Hs, GO biological process
Description: trophoblast giant cell differentiation
Exact source: GO:0060707

Members (5):
E2F7, HAND1, E2F8, PLK4, SOX15
